Melursus ursinus: curated Gene Ontology annotations
Source: UniProt-GOA
Evidence codes: ISS sequence or structural similarity

cytoplasm (cellular component, GO:0005737)
- CRYAA (Alpha-crystallin A chain): located in, ISS

mitochondrial inner membrane (cellular component, GO:0005743)
- MT-CYB (Cytochrome b): located in, ISS

nucleus (cellular component, GO:0005634)
- CRYAA: located in, ISS
